# Glycolipid Biosynthetic Process (GO:0009247)

Organism: Homo sapiens
Source: Enrichr library GO Biological Process 2026
Set type: genes annotated to a Gene Ontology biological process
Resource: http://www.geneontology.org/

Genes (66):
A3GALT2, A4GALT, ARV1, B3GALNT1, B3GALT4, B3GNT5, B4GALT6, CERK, CERS2, CWH43, DEGS1, DPM1, DPM2, DPM3, FUT1, FUT2, FUT4, FUT6, FUT9, GAL3ST1, GBA1, GBA2, GBGT1, KDSR, LARGE1,
MPPE1, PGAP1, PGAP2, PGAP3, PGAP4, PIGA, PIGB, PIGC, PIGF, PIGG, PIGH, PIGL, PIGM, PIGN, PIGO, PIGP, PIGQ, PIGU, PIGV, PIGW, PIGY, PIGZ, SCCPDH, SLC30A5, SPTLC1,
SPTLC2, SPTSSA, ST3GAL2, ST3GAL3, ST3GAL4, ST3GAL5, ST3GAL6, ST6GALNAC5, ST6GALNAC6, ST8SIA1, ST8SIA3, ST8SIA5, ST8SIA6, TM9SF2, UGCG, UGT8
